Organism: Rattus norvegicus
Source: Rat Genome Database, Mammalian Phenotype annotations

Genes whose perturbation gives this phenotype (1):
- Ahr (aryl hydrocarbon receptor): PMID:30769105

Phenotype: impaired conditioned taste aversion behavior
decrease in the ability of an animal to learn to avoid food sources that were previously associated with aversive internal stimuli or sickness such as a drug that induces sickness
Identifier: MP:0020969
Synonyms: decreased conditioned taste aversion behavior; impaired conditioned taste aversion behaviour; reduced conditioned taste aversion behavior
Parent terms: is a abnormal conditioned taste aversion behavior; is a impaired avoidance learning behavior
